Relations of Homo sapiens NASP in MSigDB transcription factor motif sets, through Pathway Commons

NASP has its expression controlled by E2F1; E2F4; ELF1; ELK1; ETS1; ETS2; ETV7; FOXO4; GABPA; GABPB2; JUN; RB1; SOX5; SOX9; SP1; STAT1; TFDP1; TFDP2; YY1.